cel-miR-41-5p
Caenorhabditis elegans, TargetScan Worm 6.2

Method: predicted from conserved seed matches in 3' UTRs; 8mer sites are usually the strongest, then 7mer-m8 and 7mer-A1

Predicted targets with a conserved site (27):
dbd-5 mec-2 nrsn-1 ttr-28 F57B10.8 pqn-36 sax-7 dec-7 flcn-1 uso-1 C11E4.4 ulp-4 apl-1 mtp-18 arf-5 T23F4.2 mlc-1 hum-2 adt-3 adt-1 flh-2 Y71F9AL.9 dnj-20 ain-1 catp-5
ttr-30 marc-5
